# DG013A (formate)

Organism: Homo sapiens
Source: Probes & Drugs

Targets (5):
- IL1RN (interleukin 1 receptor antagonist): biochemical pActivity 7.52
- LNPEP (leucyl and cystinyl aminopeptidase): cellular pActivity 7.38
- ERAP1 (endoplasmic reticulum aminopeptidase 1): biochemical pActivity 7.38; cellular pActivity 7.4
- ANPEP (alanyl aminopeptidase, membrane): biochemical pActivity 8.43
- ERAP2 (endoplasmic reticulum aminopeptidase 2): biochemical pActivity 7.96; cellular pActivity 7.3
